Kinase: ARAF (A-Raf proto-oncogene, serine/threonine kinase)
Species: Homo sapiens
Database: KEA3, PhosphoNetworks.rawKSI library
Content: substrates found on protein microarrays (PhosphoNetworks)

Substrates (306):
ABI2, ABRACL, ACAP2, ACO1, AFF4, AGGF1, AIRE, AK1, AK2, AKT3, ARAP1, ARID3A, ARIH2, ASAP2, ASAP3, ASCC1, ASCC3, ASPSCR1, ATF2, ATF6, BATF, BCL3, BFAR, BRSK2, C1orf94,
CAMKK1, CARHSP1, CBFA2T2, CBFA2T3, CBFB, CBL, CBX1, CC2D1A, CCDC25, CCDC97, CCM2, CCNQ, CDK16, CDK2AP1, CDK3, CDK6, CDK9, CENPS, CHAF1B, CHGB, CKM, CPTP, CRIP1, CRIP2, CSDC2,
CSDE1, CSRP1, CSRP2, CSRP3, CSTF2T, CTBP1, CTTN, DDX25, DDX4, DHX29, DNAJB2, DUS3L, DYNC1I1, EGFR, EIF1AD, EIF2S1, EIF4A2, EIF4A3, EIF4B, EIF4H, ENO1, EP400, ERCC6L, ERF, ERI1,
ETF1, ETS1, ETV4, ETV7, EXOSC1, EXOSC3, EXOSC7, FAAP24, FAM110D, FBP1, FHL1, FHL2, FIP1L1, FOXN3, FUBP1, FXYD3, GATA3, GMEB1, GPBP1L1, HCLS1, HDAC7, HHAT, HLCS, HNRNPH3, HNRNPK,
HNRNPUL1, HSFX1, IL17B, IRF3, IRF5, IRF6, KCNIP1, KCNIP2, KCNIP4, KDM5D, KHDC4, KHDRBS1, KHDRBS2, KHDRBS3, KHNYN, KLHL29, L3MBTL3, LARP4, LARP7, LAS1L, LIG1, LINC00471, LRRFIP1, LZTFL1, LZTS3,
MAGEA9, MAGEB6, MATR3, MAX, MBNL1, MBNL3, MCM2, MCM7, MDM2, MDM4, MED15, METTL3, MIS18BP1, MITF, MLX, MRPL10, MRPL55, MTA1, MYF6, NANOS1, NAP1L1, NCBP2, NCOA4, NEUROD1, NFATC4,
NIPBL, NKX2-3, NMI, NOC2L, NPM1, NRIP2, NRIP3, NUCLEOLIN, NUDT21, NUDT3, NUP35, OLIG3, OTUD7B, PAGE4, PARK7, PAXBP1, PCBD1, PCBP2, PCM1, PDC, PDCD2, PDCD5, PDLIM5, PHAX, PHF1,
PINX1, PIR, PITX1, PKNOX1, PLEKHA4, PLG, POLD4, POLR3K, POP7, POU6F1, PPIE, PPIH, PPP1R13L, PPP1R8, PQBP1, PRDM10, PRDX1, PRKACB, PRKAR1A, PRMT8, PSMA6, PSMC3, PSPC1, R3HDM2, RABL3,
RAD23B, RAG2, RAN, RBBP8, RBM12, RBM17, RBM22, RBM38, RBM42, RBM46, RBPMS, RBPMS2, RELA, RIPK3, RNASEH2C, RNF114, RNF2, RPA1, RPA2, RPP25, RSBN1, RUNX1T1, RUVBL2, RXRG, S100A11,
SAFB2, SART3, SERBP1, SETDB1, SF3B1, SHC3, SIRT5, SLC4A1AP, SMAD4, SMARCA1, SMARCC2, SMPX, SND1, SNF8, SNRNP70, SNRPE, SNRPN, SNUPN, SPAG7, SPEG, SRA1, SRF, SRRM3, SRSF1, SRXN1,
SSBP3, SSBP4, SSX2, SSX3, SSX4, SUMO1, SUMO2, SUMO4, TBC1D22A, TBX20, TCEAL6, TDP2, TERF2IP, TFPT, THOC3, THUMPD1, TIA1, TOE1, TOX, TPI1, TREX1, TRIM24, TRIM26, TRIM28, TRIP10,
TRIP6, TSC22D4, U2AF1, UBE2A, UBE2B, UBE2N, UBXN1, UHMK1, UPK3A, WDR45B, XPA, XRCC1, XRCC4, YEATS4, YWHAH, ZAP70, ZC3H7A, ZCCHC14, ZDHHC5, ZHX1, ZHX3, ZMYM3, ZMYM5, ZNF280D, ZNF34,
ZNF397, ZNF428, ZNF765, ZNF784, ZSCAN32, ZYX
